Factor: GLI2 (GLI family zinc finger 2) (part 2 of 2)
Species: Homo sapiens
Database: GTRD 20.06
Method: at least one ChIP-seq meta-cluster of the factor in the promoter, -1000 to +100 bp from the transcription start site

Bound genes, continued:
KIAA0319, KIAA0319L, KIAA0825, KIAA1191, KIF14, KIF16B, KIF18A, KIF18B, KIF20B, KIF23, KIF23-AS1, KIF3B, KLHDC8B, KLHL12, KLHL22, KLHL25, KLHL26, KLHL9, KMT2A, KNOP1, KNTC1, KPNA2, KPNA3, KPNB1, KPNB1-DT,
KPTN, KRABD2, KRT13, KRT36, KRTCAP2, KRTCAP3, KTI12, KYAT1, L3MBTL2, LAMA3, LAMB3, LAMP1, LAMP3, LAMTOR2, LAMTOR4, LARP1, LARP4, LARS1, LARS2, LASP1, LBR, LCLAT1, LCMT1, LCMT1-AS1, LCORL,
LDB1, LDLRAP1, LENG9, LETMD1, LGALS3BP, LGALS4, LHX1, LIAT1, LIG4, LIMA1, LIMCH1, LIMD1, LIN52, LIN54, LIN7C, LINC00240, LINC00471, LINC00513, LINC00620, LINC00667, LINC00687, LINC00869, LINC00886, LINC00954, LINC01012,
LINC01140, LINC01347, LINC01392, LINC01431, LINC01504, LINC01547, LINC01559, LINC01569, LINC01592, LINC01664, LINC01775, LINC01778, LINC01843, LINC02044, LINC02253, LINC02361, LINC02363, LINC02609, LINC02709, LINC02756, LINC02777, LINC03009, LINC03011, LINGO1, LIPE,
LIPT1, LIX1L-AS1, LMAN1L, LMBR1, LMF2, LMNA, LMNTD2, LMO7, LMO7-AS1, LMTK2, LOC100288637, LOC100507250, LOC101927344, LOC101927572, LOC101927993, LOC105274304, LOC105370921, LOC105371240, LOC105371430, LOC105372430, LOC105372480, LOC105373496, LOC105373888, LOC124900192, LOC124903031,
LOC124903667, LOC124903956, LOC124904522, LOC124904701, LOC124907725, LOC127814295, LOC392266, LOC646012, LONP2, LPAR5, LPCAT1, LRCH4, LRFN4, LRIG1, LRIG2, LRIG2-DT, LRIG3, LRIG3-DT, LRP3, LRP4-AS1, LRP6, LRPAP1, LRRC1, LRRC23, LRRC28,
LRRC41, LRRC46, LRRC57, LRRC8A, LRRC8B, LRRCC1, LRRD1, LSM11, LSM2, LSM8, LTA4H, LTB4R2, LTBP1, LTBR, LTN1, LTO1, LTV1, LUC7L2, LURAP1L-AS1, LY6K, LYAR, LYPD5, LYPLAL1, LYPLAL1-DT, LYRM1,
LYRM2, LYRM7, LYSET, LZTS3, MACF1, MACIR, MACO1, MACROD1, MACROD2, MAD2L1, MAEA, MAF1, MAGI1, MAGIX, MAGOHB, MAIP1, MALAT1, MAML3, MAN1A2, MAN1B1, MAN1B1-DT, MANSC1, MAOA, MAP1LC3A, MAP1S,
MAP2K1, MAP2K2, MAP3K5, MAP3K6, MAP3K7, MAP3K9, MAP3K9-DT, MAP4, MAP4K1, MAPK10, MAPK9, MAPK9-DT, MAPKAPK3, MAPKBP1, MAPT, MARCHF3, MARCHF5, MARCHF8, MARCHF9, MARCOL, MARK3, MARS1, MAST4, MATCAP1, MATCAP2,
MAU2, MAZ, MB21D2, MBD1, MBD2, MBLAC1, MBP, MBTD1, MC5R, MCCC2, MCF2L, MCM2, MCM3, MCMDC2, MCOLN3, MCPH1, MCPH1-DT, MCRIP2, MCRS1, MDH1, MDH1B, MDH2, MECP2, MECR, MED11,
MED14, MED16, MED18, MED19, MED21, MED23, MED24, MED26, MED6, MED8, MED9, MEF2A, MEF2D, MEMO1P4, MET, METAP1, METTL1, METTL13, METTL15, METTL16, METTL17, METTL25, METTL25B, METTL2A, METTL2B,
MEX3C, MFN2, MFSD12, MFSD2A, MFSD8, MGAM2, MGAT1, MGME1, MGST3, MIA3, MICA, MICAL3, MICOS13, MIEN1, MIGA2, MIR141, MIR200C, MIR200CHG, MIR210, MIR2113HG, MIR3178, MIR3180-4, MIR320A, MIR3678, MIR378D2HG,
MIR3912, MIR3913-1, MIR4258, MIR4449, MIR4470, MIR4479, MIR4482, MIR4512, MIR4727, MIR4999, MIR5087, MIR5188, MIR548AU, MIR549A, MIR5695, MIR5696, MIR615, MIR638, MIR6781, MIR8059, MIR933, MISO1, MITD1, MKLN1, MKLN1-AS,
MKS1, MLLT10, MLLT3, MMACHC, MMP11, MMS19, MMS22L, MOCS2, MOCS2-DT, MOCS3, MOK, MORC2, MORF4L1, MOSPD3, MPDU1, MPDU1-AS1, MPHOSPH8, MPHOSPH9, MPI, MPND, MPZL2, MRM2, MRO, MROH8, MRPL16,
MRPL18, MRPL20-AS1, MRPL28, MRPL30, MRPL32, MRPL33, MRPL35, MRPL36, MRPL37, MRPL4, MRPL42, MRPL44, MRPL45, MRPL47, MRPL9, MRPS10, MRPS17, MRPS18C, MRPS22, MRPS24, MRPS27, MRPS28, MRPS31, MRPS31P5, MRPS7,
MRS2, MRTFA, MRTFB, MRTO4, MSH2, MSH5, MSH5-SAPCD1, MSRB2, MST1, MT-ND6, MT-TE, MT-TT, MTERF1, MTERF4, MTF2, MTFMT, MTFR1, MTFR1L, MTFR2, MTG2, MTHFR, MTIF2, MTMR12, MTO1, MTOR,
MTRFR, MTRR, MTURN, MTUS1, MTX1, MUC13, MUTYH, MVB12A, MVD, MVK, MXI1, MYBPC1, MYG1, MYH14, MYH9, MYH9-DT, MYL11, MYL12A, MYLIP, MYO15B, MYO19, MYO1E, MYO9B, MYPOP, MYSM1,
MZF1, NAA30, NAA35, NAAA, NADK, NADK2, NAE1, NAGPA, NAIF1, NAMPT, NAMPT-AS1, NAPRT, NARF, NARF-AS2, NARS1, NARS2, NAV2, NBPF1, NBPF15, NBPF25P, NBR1, NCAPG, NCAPG2, NCAPH2, NCBP1,
NCBP2, NCBP2AS2, NCDN, NCKAP5L, NCLN, NCOA2, NCOA4, NCOA6, NCOA7, NCOR2, NDC1, NDRG2, NDRG3, NDUFA10, NDUFA12, NDUFA2, NDUFA3, NDUFA7, NDUFAF1, NDUFAF8, NDUFB1, NDUFB5, NDUFC2, NDUFC2-KCTD14, NDUFS3,
NDUFS6, NDUFV1, NDUFV1-DT, NECAP1, NECTIN3, NEDD4L, NEIL1, NEK2, NEK2-DT, NEK8, NEK9, NELFA, NELFB, NEMP1, NEO1, NEURL4, NFATC2IP, NFATC4, NFE2L2, NFIB, NFKB2, NFKBIA, NFKBIB, NFKBID, NFU1,
NFX1, NFYC, NICN1, NICOL1, NIFK-AS1, NIPA1, NIPAL1, NIPSNAP2, NKX6-1, NLE1, NLN, NMD3, NME7, NMNAT3, NMRAL1, NMRK1, NOA1, NOC4L, NOL10, NOL11, NOL7, NOL8, NOP10, NOP16, NOP2,
NOP53, NOP9, NPAS1, NPAT, NPDC1, NPHP1, NPHP3, NPHP3-ACAD11, NPHP3-AS1, NPHP4, NPLOC4, NPM1, NPRL2, NPRL3, NQO2, NR0B2, NR1H2, NR2C2, NR2F2, NR4A2, NRAS, NRBF2, NRDC, NREP, NRP1,
NRXN2, NRXN3, NSDHL, NSL1, NSMCE3, NSUN6, NTAQ1, NTHL1, NTMT1, NTNG2, NUB1, NUBP2, NUCB2, NUCKS1, NUDC, NUDCD3, NUDT1, NUDT16, NUDT16-DT, NUDT18, NUDT3, NUDT4, NUDT7, NUDT8, NUDT9,
NUF2, NUFIP1, NUFIP2, NUMA1, NUP107, NUP133, NUP153, NUP155, NUP188, NUP85, NUP88, NUP98, NUS1, NUTF2, NUTM1, NWD1, NXN, NYAP1, OASL, OAZ1, OAZ3, OCIAD1, OCIAD2, ODAD3, ODR4,
OPLAH, ORAI1, ORMDL1, ORMDL2, OSBP, OSBP2, OSBPL10, OSBPL1A, OSCAR, OSCP1, OSER1, OSER1-DT, OSGEPL1, OSGEPL1-AS1, OSTF1, OTUB1, OTUB2, OTUD7A, OVCA2, OXLD1, P4HA1, P4HTM, PABPC1, PACS2, PACSIN2,
PAFAH1B1, PAK1, PALLD, PAN2, PANK1, PANK3, PANK4, PAOX, PAQR4, PARK7, PARL, PARN, PARP12, PARP16, PARP2, PARP6, PARVB, PAWR, PAX9, PAXBP1, PAXIP1, PBX1, PBX4, PCBD2, PCBP1-AS1,
PCBP2, PCBP4, PCCB, PCDH1, PCGF3-AS1, PCID2, PCLAF, PCLO, PCNT, PCNX1, PCOLCE, PCOLCE-AS1, PDAP1, PDCD7, PDCL3, PDE4A, PDE6D, PDF, PDK1, PDK3, PDK4, PDP1, PDS5A, PDSS1, PDXDC1,
PDXK, PDZD2, PDZD8, PEBP4, PEF1, PELI1, PER1, PER2, PET100, PEX5, PFDN4, PFDN5, PGAM5, PGAP2, PGAP4, PGCKA1, PGM2, PGP, PHB2, PHC2, PHETA2, PHF1, PHF12, PHF13, PHF14,
PHF23, PHF3, PHOSPHO2, PHRF1, PHTF2, PI4KB, PIAS4, PIBF1, PICALM, PICK1, PIDD1, PIGB, PIGBOS1, PIGT, PIGW, PIK3C3, PIK3IP1, PIK3R3, PIKFYVE, PIM1, PIMREG, PIN1, PIN1-DT, PIP4K2B, PIPOX,
PISD, PITPNB, PITX2, PIWIL4, PKD1, PKD1P6, PKM, PKMYT1, PKNOX1, PKP4, PLA2G15, PLBD1, PLCXD1, PLD6, PLEKHF2, PLEKHG2, PLEKHG6, PLEKHH3, PLEKHJ1, PLEKHM1, PLEKHM3, PLEKHO2, PLK3, PLPP1, PLXDC1,
PLXNB1, PMEL, PMPCA, PMS1, PMS2P3, PNKP, PNN, PNO1, PNPLA8, PNPT1, POC1A, POFUT2, POGLUT1, POLB, POLD1, POLDIP2, POLDIP3, POLG, POLG-DT, POLG2, POLH, POLL, POLM, POLR1C, POLR1F,
POLR2B, POLR2E, POLR2I, POLR3D, POLR3E, POM121, PON2, POP5, POP7, POR, POT1, POU2F1, PPCDC, PPCS, PPFIA3, PPFIBP1, PPFIBP2, PPIC, PPIP5K2, PPM1D, PPM1H, PPM1N, PPME1, PPOX, PPP1R12C,
PPP1R2, PPP1R21, PPP1R35, PPP1R3D, PPP1R3F, PPP2CA, PPP2R1A, PPP2R3B, PPP2R5A, PPP2R5E, PPP3CA, PPP3CA-DT, PPP3R1, PPP4R3A, PPP4R3B, PPP4R3B-DT, PPP6R1, PPP6R3, PPT1, PRC1, PRCC, PRDM8, PRDX1, PRDX2, PRDX4,
PRECSIT, PRELID3A, PRELID3BP5, PREPL, PRKACA, PRKAG2, PRKAR1A, PRKCD, PRKCE, PRKCI, PRKCSH, PRKRIP1, PRMT5, PRMT5-DT, PROSER3, PROX1, PROX1-AS1, PRPF18, PRPF19, PRPF3, PRPF39-DT, PRPF40B, PRR11, PRR14, PRR14L,
PRR3, PRSS16, PRTFDC1, PRXL2C, PSCA, PSIP1, PSMA2, PSMA3-AS1, PSMA5, PSMB10, PSMC2, PSMC6, PSMD1, PSMD12, PSMD6, PSMD7, PSMD7-DT, PSMD9, PSME1, PSME2P3, PSME3, PSMF1, PSMG2, PSMG3, PSORS1C1,
PSRC1, PSTK, PTCD2, PTCH1, PTDSS2, PTGER4, PTGES2, PTGES2-DT, PTGR2, PTK2B, PTOV1, PTP4A2, PTPN1, PTPN11, PTPN13, PTPN18, PTPN21, PTPN23, PTPN23-DT, PTPN4, PTPRE, PTPRG, PTPRH, PTPRO, PTPRZ1,
PTRH1, PTRHD1, PTS, PTTG1, PUF60, PUS1, PUSL1, PVR, PWP1, PWWP2A, PWWP3A, PXYLP1, PYCR2, PYROXD1, QARS1, QNG1, QRICH1, QTRT1, QTRT2, R3HDM1, R3HDM2, R3HDM2-DT, R3HDML-AS1, RAB10, RAB11A,
RAB11B, RAB11B-AS1, RAB11FIP2, RAB18, RAB21, RAB23, RAB25, RAB27A, RAB28, RAB30, RAB30-DT, RAB35, RAB37, RAB3IP, RAB3IP-DT, RAB40C, RAB43, RAB5A, RAB5B, RAB5IF, RAB6A, RAB8A, RABEP2, RABGAP1, RABGAP1L,
RABGEF1, RACGAP1, RACK1, RAD1, RAD51AP2, RAD54B, RAD9A, RAD9B, RAET1K, RAET1L, RALB, RALBP1, RALGAPA2, RALGDS, RALGPS1, RANBP1, RANBP10, RANBP2, RANBP3, RANBP3-DT, RAP2A, RARRES1, RASSF1, RASSF1-AS1, RASSF6,
RASSF7, RB1, RBBP5, RBBP6, RBBP8, RBBP9, RBFA, RBFOX2, RBIS, RBM23, RBM27, RBM27-POU4F3, RBM3, RBM34, RBM39, RBM42, RBM47, RBM4B, RBM6, RBM8A, RBPJ, RBPMS, RBPMS-AS1, RC3H2, RCAN1,
RCCD1, RCHY1, RCL1, RCN1, RCN2, RDH10-AS1, RDH14, RECQL, RELT, REPIN1, RER1, RERE, RESF1, RETREG2, RETREG3, REXO1, REXO5, RFC2, RFFL, RFT1, RFTN1, RFWD3, RFX1, RFX2, RGMB,
RGMB-AS1, RGS16, RGS2, RGS20, RGS5, RGS9, RGS9BP, RHBDD1, RHBDD3, RHCE, RHEBL1, RHOA, RHOB, RHOF, RHOG, RIBC2, RILPL2, RIMOC1, RIOK2, RIOX1, RIPK1, RIT1, RITA1, RLIM, RMC1,
RMDN1, RMDN2, RMND1, RN7SKP134, RN7SL525P, RN7SL832P, RNA5SP146, RNA5SP155, RNA5SP283, RNASEH1, RNASEH1-DT, RNASEH2A, RNASEK, RNASEK-C17orf49, RND1, RNF10, RNF111, RNF123, RNF126, RNF13, RNF149, RNF157, RNF167, RNF186-AS1, RNF187,
RNF19A, RNF20, RNF216, RNF220, RNF25, RNF26, RNF32, RNF32-DT, RNF34, RNF5, RNFT1, RNFT1-DT, RNFT2, RNPC3, RNPC3-DT, RNU11, RNU6-1039P, RNU6-1301P, RNU6-2, RNU6-450P, RNU6-8, RNU6-9, RNVU1-6, RNY1, RNY3,
ROGDI, ROR1, RPA2, RPAIN, RPF2, RPGR, RPGRIP1L, RPL10A, RPL13, RPL13A, RPL17, RPL17-C18orf32, RPL18A, RPL21, RPL22L1, RPL23, RPL23A, RPL23AP79, RPL24, RPL26L1, RPL26L1-AS1, RPL27, RPL29, RPL31, RPL32P27,
RPL35, RPL35A, RPL36, RPL4, RPL41, RPL5, RPL6, RPL7L1P8, RPL7P30, RPLP1, RPLP2, RPN1, RPN2, RPP21, RPPH1, RPS11, RPS13, RPS14, RPS15, RPS15A, RPS16, RPS18, RPS19, RPS2, RPS20,
RPS21, RPS21-DT, RPS25, RPS27, RPS28, RPS3, RPS4X, RPS6, RPS6KA2, RPS6KA5, RPS6KB2, RPS9, RPSAP31, RPUSD1, RPUSD3, RPUSD4, RRAGA, RRAGB, RRAGC, RRAGC-DT, RRBP1, RRM1, RRM2, RRN3, RRN3P1,
RRP15, RRS1, RRS1-DT, RSBN1, RSBN1L, RSF1, RSPH1, RSPH1-DT, RSPH14, RSPH3, RSPH4A, RSRC1, RSRC2, RSRP1, RTEL1, RTEL1-TNFRSF6B, RTF2, RTKN2, RTN2, RTRAF, RTTN, RUVBL1, RWDD1, S100A11, S100A16,
S100A2, S100A6, SAAL1, SACK1D, SACM1L, SAMD11, SAMD15, SAMD4B, SAMM50, SAP30, SAP30-DT, SAR1A, SAR1B, SARNP, SART1, SASH1, SAT2, SATB2, SAXO1, SBDSP1, SBF1, SC5D, SCAF1, SCAF11, SCAMP2,
SCAMP5, SCAP, SCARB1, SCARNA2, SCFD1, SCLT1, SCNN1A, SCOC, SCP2, SDAD1P1, SDCBP2, SDCCAG8, SDHA, SEC11C, SEC13, SEC14L1, SEC23B, SEC24A, SEC61B, SEC63, SECISBP2, SECISBP2L, SEH1L, SEL1L, SEL1L2,
SELENOOLP, SEMA3B, SEMA3C, SEMA3G, SEMA4F, SENP2, SEPTIN7P13, SEPTIN7P2, SEPTIN8, SERAC1, SERF2, SERTAD1, SERTAD2, SESN3, SET, SETD1A, SF3A2, SF3A3, SF3B1, SFPQ, SFR1, SFSWAP, SFT2D1, SFXN5, SGF29,
SGK2, SGMS2, SH2B2, SH2D3C, SH2D5, SH3BGRL2, SH3BGRL3, SH3BP1, SH3D19, SH3GLB2, SH3KBP1, SH3PXD2B, SHARPIN, SHBG, SHC1, SHC4, SHCBP1, SHKBP1, SIKE1, SIPA1L3, SIRAL1, SIRT1, SIRT2, SIRT4, SIRT6,
SIVA1, SIX1, SKA1, SKA2, SKAP2, SKIC3, SKIC8, SLBP, SLC12A9, SLC15A4, SLC16A13, SLC1A3, SLC1A5, SLC22A4, SLC24A1, SLC25A11, SLC25A12, SLC25A16, SLC25A20, SLC25A25, SLC25A36, SLC25A4, SLC25A42, SLC25A44, SLC25A53,
SLC25A6, SLC27A5, SLC28A2-AS1, SLC29A2, SLC29A3, SLC2A1, SLC2A1-DT, SLC2A6, SLC2A8, SLC30A10, SLC31A1, SLC33A1, SLC35A1, SLC35A2, SLC35A4, SLC35B1, SLC35B3, SLC35D4, SLC35E2B, SLC36A4, SLC38A1, SLC38A10, SLC38A9, SLC39A1, SLC39A11,
SLC39A5, SLC39A8, SLC3A2, SLC41A2, SLC43A2, SLC44A1, SLC44A2, SLC44A4, SLC46A3, SLC4A1AP, SLC4A2, SLC52A3, SLC5A6, SLC60A1, SLC61A1, SLC6A6, SLC71A3P, SLC9A1, SLF1, SLFN12, SLPI, SLU7, SLX9, SMAD1, SMAD3,
SMAD7, SMARCA4, SMARCAD1, SMARCAD1-DT, SMARCAL1, SMARCD2, SMC1B, SMCO4, SMG5, SMG7, SMG7-AS1, SMG8, SMG9, SMIM15, SMIM2-AS1, SMIM26, SMIM29, SMIM30, SMIM31, SMIM7, SMNDC1, SMPD1, SMPD3, SMTN, SMU1,
SMUG1, SMYD5, SNAI3-AS1, SNAP23, SNAP25-AS1, SNAP47, SNAPC3, SNAPC5, SNCAIP-AS3, SNHG1, SNHG10, SNHG15, SNHG16, SNHG17, SNHG33, SNHG8, SNIP1, SNORA21, SNORA24, SNORA26, SNORA78, SNORA9, SNORD15A, SNORD1C, SNORD25,
SNORD26, SNORD27, SNORD42B, SNORD54, SNORD58B, SNORD59A, SNORD95, SNRNP48, SNRPA1, SNRPA1-DT, SNRPD1, SNRPE, SNX1, SNX11, SNX16, SNX17, SNX3, SNX4, SNX5, SNX8, SOCS1, SOCS4, SOCS7, SOD2, SOX14,
SOX2-OT, SP1, SP2, SP8, SPACA5, SPAG16, SPAG4, SPAG5, SPAG7, SPAST, SPATA13, SPATA2, SPATA41, SPATS2L, SPC25, SPCS2, SPCS3, SPDL1, SPEF2, SPEN, SPG11, SPINT2, SPNS1, SPOUT1, SPPL3,
SPRED2, SPRING1, SPRTN, SPRYD3, SPRYD7, SPSB3, SPTAN1, SPTBN4, SPTLC1, SPTLC2, SPTY2D1, SQSTM1, SRA1, SRCAP, SRCIN1, SREBF2, SREK1, SRGAP1, SRI, SRP14, SRP14-DT, SRP9, SRPRA, SRPRB, SRRD,
SRRM5, SRRT, SRSF10, SRSF11, SRSF5, SS18L2, SSBP2, SSNA1, SSR4, SSX2IP, ST20, ST20-MTHFS, ST3GAL2, ST3GAL3, ST7-AS1, ST7-OT4, STAM2, STAP2, STARD10, STARD3NL, STARD5, STARD6, STARD7, STARD9, STAT1,
STAT4-AS1, STAT6, STEAP1, STIL, STIP1, STK11, STK11IP, STK17A, STK36, STK39, STK40, STMN3, STPG2, STPG4, STRADB, STRIP1, STX10, STX12, STX18, STX18-AS1, STX2, STX4, STX5-DT, STXBP2, STXBP4,
STXBP5-AS1, STYXL1, SUCLG1, SUDS3, SUGP1, SUGT1P3, SUGT1P4-STRA6LP, SUGT1P4-STRA6LP-CCDC180, SULF2, SULT2B1, SUPT5H, SUPT7L, SURF1, SURF2, SUSD6, SVIL, SWAP70, SYAP1, SYCE2, SYMPK, SYN2, SYNGAP1, SYNJ2BP, SYNJ2BP-COX16, SYPL1,
SYT12, SYT8, SYVN1, SZT2, TAB1, TACC2, TADA2B, TAF1D, TAF3, TAF4B, TAF5, TAFA2, TAGAP-AS1, TAGLN2, TANGO2, TANK, TAOK3, TAPBPL, TARDBP, TARS2, TASOR2, TATDN3, TBC1D10B, TBC1D19, TBC1D2,
TBC1D22A, TBC1D2B, TBC1D30, TBC1D31, TBC1D32, TBCB, TBCD, TBCEL, TBK1, TC2N, TCAIM, TCEA1, TCERG1, TCF12, TCF19, TCF3, TCF7L1, TCFL5, TCHP, TCP1, TCTA, TCTN3, TDRKH, TDRKH-AS1, TEAD3,
TECR, TEDC1, TEF, Telomerase-vert, TEPSIN, TERC, TERF1, TEX48, TFG, TGIF1, TGOLN2, THAP1, THAP12, THAP5, THAP6, THAP7, THAP7-AS1, THAP8, THBS3, THOC2, THOC3, THRAP3, THSD4, THUMPD1, THYN1,
TIAL1, TIFA, TIGD4, TIMM10B, TIMM22, TIMM44, TIMM8A, TIMMDC1, TIPARP, TIPIN, TIPRL, TJP1, TJP2, TK2, TKT, TLCD3B, TLDC2, TLE3, TLE4, TLE6, TLR5, TM2D3, TM4SF1, TM4SF1-AS1, TM7SF3,
TMA7, TMBIM6, TMED1, TMED2, TMED7, TMED7-TICAM2, TMED8, TMEM102, TMEM105, TMEM106C, TMEM115, TMEM116, TMEM120A, TMEM121B, TMEM126A, TMEM131, TMEM134, TMEM135, TMEM138, TMEM140, TMEM14B, TMEM14B-DT, TMEM160, TMEM167B, TMEM167B-DT,
TMEM170A, TMEM175, TMEM177, TMEM179B, TMEM18, TMEM18-DT, TMEM184C, TMEM185B, TMEM198B, TMEM200B, TMEM208, TMEM209, TMEM218, TMEM219, TMEM223, TMEM232, TMEM245, TMEM248, TMEM250, TMEM259, TMEM260, TMEM30A-DT, TMEM38A, TMEM39A, TMEM39B,
TMEM44, TMEM45A, TMEM50A, TMEM52, TMEM60, TMEM67, TMEM79, TMEM87A, TMEM87B, TMEM94, TMEM9B, TMOD2, TMPOP2, TMX2, TMX2-CTNND1, TNFAIP8, TNFRSF10B, TNFRSF21, TNFSF9, TNKS, TNNT1, TNPO1, TNPO3, TOB1, TOB1-AS1,
TOE1, TOM1L2, TOMM20L, TOMM22, TOMM40, TOMM40L, TOP2A, TOR1A, TOR1AIP1, TOR3A, TP53BP2, TPCN1, TPD52L1, TPGS1, TPI1P2, TPK1, TPM1, TPMT, TPR, TPRA1, TPRG1, TPRN, TPX2, TRAF2, TRAF4,
TRAJ7, TRAK2, TRAM1L1, TRAP1, TRAPPC3, TRAPPC4, TRAPPC6B, TRAPPC9, TRCR1, TRDMT1, TRIB3, TRIM26, TRIM28, TRIM29, TRIM31, TRIM46, TRIM5, TRIM56, TRIO, TRIP10, TRIP4, TRIR, TRIT1, TRMT1, TRMT10C,
TRMT2A, TRMT44, TRMT61B, TRMU, TRNT1, TRPC4AP, TRPM7, TSACC, TSC2, TSC22D1, TSC22D1-AS1, TSEN54, TSFM, TSG101, TSGA10, TSLIG3C, TSNARE1, TSNAX, TSNAX-DISC1, TSNAX-DT, TSNAXIP1, TSPAN1, TSPAN10, TSPAN13, TSPAN33,
TSPAN8, TSPYL1, TSR1, TSR2, TSSC4, TSTD2, TTBK2, TTC1, TTC13, TTC16, TTC17, TTC19, TTC21A, TTC21B, TTC22, TTC23, TTC28-AS1, TTC39B, TTC4, TTC5, TTF1, TTLL4, TTLL6, TTPAL, TUBB,
TUBB4B, TUBG1, TUBG2, TUBGCP5, TVP23B, TXK, TXLNA, TXLNG, TXN2, TXNDC11, TXNDC16, TXNL1, TXNL4A, TXNL4B, TXNRD1, TYK2, TYMS, TYW1, TYW1B, TYW5, U2SURP, U2SURP-AS1, UBA1, UBB, UBC,
UBE2B, UBE2D3, UBE2E3, UBE2I, UBE2N, UBE2O, UBE2S, UBE2Z, UBE3C, UBE4A, UBE4B, UBFD1, UBIAD1, UBL3, UBN1, UBN2, UBOX5, UBQLN4, UBR4, UBR5, UBTD1, UBTF, UBXN2B, UBXN4, UBXN6,
UBXN8, UCP2, UFL1, UFSP2, UGDH, UGDH-AS1, UGGT1, UGP2, ULBP3, ULK4, UNC45A, UNC5B-AS1, UNC93B1, UNG, UPF2, UPP2, UQCC5, UQCR10, UQCRC1, UQCRH, URB2, URM1, UROS, USE1, USO1,
USP15, USP19, USP24, USP28, USP3, USP30, USP36, USP38, USP39, USP8, UTP14A, UTP18, UTP20, UTP4, UVSSA, UXS1, VAMP1, VAMP8, VARS2, VCPIP1, VCPKMT, VEGFA, VEZT, VGF, VGLL4,
VHL, VILL, VIPR1, VLDLR-AS1, VMA12, VOPP1, VPS18, VPS26A, VPS26C, VPS29, VPS33A, VPS35L, VPS37B, VPS39, VPS41, VPS45, VPS52, VPS54, VPS72, VPS8, VRK1, VRK2, VTA1, VWA7, VWA8,
WAC, WARS2, WARS2-AS1, WASF2, WASHC2A, WASHC2C, WASHC2FP, WASHC4, WBP1, WBP2, WDHD1, WDPCP, WDR25, WDR26, WDR3, WDR53, WDR54, WDR55, WDR59, WDR62, WDR77, WDR82, WDTC1, WFS1, WIPF2,
WIPI1, WIPI2, WNT8A, WRAP53, WSB2, WWOX, XAB2, XPO1, XPO5, XPOT, XRCC3, XRRA1, XTBD1, XXYLT1, XYLB, YAP1, YBX3, YIPF3, YJU2B, YKT6, YPEL5, YTHDC1, YTHDC2, YTHDF3, YWHAB,
YWHAE, YWHAQ, YY1AP1, Y_RNA, Z98752.4, Z98884.1, ZBED11, ZBED4, ZBTB1, ZBTB17, ZBTB3, ZBTB33, ZBTB38, ZBTB44, ZBTB48, ZBTB49, ZBTB7C, ZBTB9, ZC2HC1C, ZC3H12A, ZC3H14, ZC3H18, ZC3H6, ZCCHC4, ZCCHC7,
ZCCHC8, ZCWPW2, ZDHHC16, ZDHHC17, ZDHHC5, ZDHHC7, ZFAND2B, ZFAND6, ZFHX3, ZFP1, ZFP37, ZFPL1, ZFPM1, ZFYVE21, ZFYVE26, ZKSCAN5, ZMAT2, ZMAT5, ZMYM1, ZMYM2, ZMYND12, ZNF106, ZNF107, ZNF114, ZNF138,
ZNF169, ZNF180, ZNF182, ZNF195, ZNF212, ZNF213, ZNF213-AS1, ZNF217, ZNF219, ZNF248, ZNF250, ZNF253, ZNF26, ZNF266, ZNF280D, ZNF281, ZNF282, ZNF286A, ZNF3, ZNF33B, ZNF341-AS1, ZNF354B, ZNF384, ZNF391, ZNF397,
ZNF398, ZNF41, ZNF410, ZNF417, ZNF423, ZNF426, ZNF426-DT, ZNF438, ZNF441, ZNF444, ZNF445, ZNF451, ZNF484, ZNF487, ZNF490, ZNF500, ZNF507, ZNF526, ZNF554, ZNF555, ZNF561, ZNF561-AS1, ZNF563, ZNF576, ZNF581,
ZNF584, ZNF586, ZNF589, ZNF594, ZNF594-DT, ZNF608, ZNF611, ZNF614, ZNF621, ZNF622, ZNF623, ZNF627, ZNF638, ZNF644, ZNF646, ZNF654, ZNF655, ZNF668, ZNF669, ZNF672, ZNF678, ZNF684, ZNF687, ZNF687-AS1, ZNF689,
ZNF695, ZNF70, ZNF704, ZNF721, ZNF764, ZNF77, ZNF774, ZNF775, ZNF782, ZNF784, ZNF786, ZNF791, ZNF8, ZNF8-DT, ZNF8-ERVK3-1, ZNF805, ZNF81, ZNF823, ZNF837, ZNF843, ZNF860, ZNF892, ZNHIT3, ZNRF1, ZRANB3,
ZSCAN20, ZSCAN26, ZSWIM1, ZSWIM3, ZSWIM4, ZSWIM7, ZSWIM8, ZW10, ZWILCH, ZWINT, ZYX, ZZZ3
